Organism: Homo sapiens
Source: Harmonizome dataset PFOCR Pathway Figure Associations 2024
Set type: pathway
Association: protein-pathway associations extracted from figures in published literature
Measurement: association by literature curation

Genes (7):
- SMAD1 (SMAD family member 1)
- SMAD2 (SMAD family member 2)
- SMAD6 (SMAD family member 6)
- SMAD4 (SMAD family member 4)
- SMAD7 (SMAD family member 7)
- SMAD5 (SMAD family member 5)
- SMAD3 (SMAD family member 3)

Gene set: PMC3169577__F1
Evolution of the TGFB Signaling Pathway and Its Potential Role in the Ctenophore, Mnemiopsis leidyi (Pathway Figure Optical Character Recognition, )
Study: PMC3169577
Link: https://pfocr.wikipathways.org/figures/PMC3169577__F1.html
